Gene list: flight behavior (GO:0007629)
Species: Drosophila melanogaster
Database: FlyEnrichr library GO Biological Process 2018
Set type: genes annotated to a Gene Ontology biological process

Genes (15):
- ben (bendless)
- Cdk5 (Cyclin-dependent kinase 5)
- Eb1 (Eb1)
- ebo (ellipsoid body open)
- Galphaq (G protein alpha subunit q)
- Gem2 (Gemin 2)
- Gem3 (Gemin 3)
- Itpr (Inositol 1,4,5,-trisphosphate receptor)
- Plc21C (Phospholipase C at 21C)
- rig (rigor mortis)
- Sema2a (Semaphorin 2a)
- SERCA (Sarco/endoplasmic reticulum Ca(2+)-ATPase)
- Sk2 (Sphingosine kinase 2)
- Tbh (Tyramine beta hydroxylase)
- tutl (turtle)
